GO term: regulation of translational termination
Species: Danio rerio
Database: Gene Ontology annotations
Description: Any process that modulates the frequency, rate or extent of translational termination.
Identifier: GO:0006449
Parent terms: is a regulation of translation; is a regulation of protein-containing complex disassembly
Regulates: regulates translational termination
Child terms with annotated genes: positive regulation of translational termination (2)
Aspect: biological process
Evidence codes: IBA biological aspect of ancestor; ISS sequence or structural similarity

Genes annotated directly (2):
- ogfod1 (2-oxoglutarate and iron-dependent oxygenase domain containing 1): involved in, IBA
- shfl (shiftless antiviral inhibitor of ribosomal frameshifting): involved in, ISS

Further genes annotated to more specific terms (2):
- jmjd4 (jumonji domain containing 4)
- eif5a2 (eukaryotic translation initiation factor 5A2)
